Organism: Homo sapiens
Source: DisGeNET, all sources
Class: Neoplastic Process

Score 0.3 or more (5):
GNA11 GNAQ BAP1 SF3B1 CYSLTR2

Score below 0.1, mostly text-mined (5):
BRAF, CDKN2A, EIF1AX, KIT, TP53

Disease: Malignant melanoma of iris
UMLS: C0346373
